post-Golgi vesicle-mediated transport
Homo sapiens, Gene Ontology annotations

The directed movement of substances from the Golgi to other parts of the cell, including organelles and the plasma membrane, mediated by small transport vesicles.

Identifier: GO:0006892
Synonyms: post-Golgi transport
Parent terms: is a Golgi vesicle transport
Child terms with annotated genes: Golgi to plasma membrane transport (57); Golgi to endosome transport (18); Golgi to vacuole transport (23)
Aspect: biological process
Evidence codes: IBA biological aspect of ancestor; IDA direct assay; IGI genetic interaction; IMP mutant phenotype; ISS sequence or structural similarity; TAS traceable author statement

Genes annotated directly (15):
- SORCS1 (sortilin related VPS10 domain containing receptor 1): involved in, IBA
- SCAMP1 (secretory carrier membrane protein 1): involved in, TAS PMID:9378760
- GBF1 (golgi brefeldin A resistant guanine nucleotide exchange factor 1): involved in, TAS
- AP4M1 (adaptor related protein complex 4 subunit mu 1): involved in, TAS
- MYO5A (myosin VA): involved in, IMP PMID:24006491
- SCAMP3 (secretory carrier membrane protein 3): involved in, TAS PMID:9378760
- RABIF (RAB interacting factor): involved in, IBA
- SCAMP2 (secretory carrier membrane protein 2): involved in, TAS PMID:9378760
- MYO1B (myosin IB): involved in, IMP PMID:21666684
- EXOC5 (exocyst complex component 5): involved in, TAS PMID:9119050
- SCFD1 (sec1 family domain containing 1): involved in, ISS
- SORL1 (sortilin related receptor 1): involved in, IDA PMID:17855360; IBA
- RP2 (RP2 activator of ARL3 GTPase): acts upstream of or within, IGI with ARL3 PMID:20106869; IMP PMID:20106869 | involved in, IBA
- DNM2 (dynamin 2): involved in, TAS
- ARL3 (ARF like GTPase 3): acts upstream of or within, IMP PMID:20106869

Further genes annotated to more specific terms (91):
- ALDH7A1 (aldehyde dehydrogenase 7 family member A1)
- AMN (amnion associated transmembrane protein)
- ANK3 (ankyrin 3)
- ANKFY1 (ankyrin repeat and FYVE domain containing 1)
- AP1AR (adaptor related protein complex 1 associated regulatory protein)
- AP1G1 (adaptor related protein complex 1 subunit gamma 1)
- AP1M1 (adaptor related protein complex 1 subunit mu 1)
- AP1M2 (adaptor related protein complex 1 subunit mu 2)
- AP2A1 (adaptor related protein complex 2 subunit alpha 1)
- AP2M1 (adaptor related protein complex 2 subunit mu 1)
- AP3D1 (adaptor related protein complex 3 subunit delta 1)
- AP3M1 (adaptor related protein complex 3 subunit mu 1)
- AP3M2 (adaptor related protein complex 3 subunit mu 2)
- AP3S1 (adaptor related protein complex 3 subunit sigma 1)
- AP3S2 (adaptor related protein complex 3 subunit sigma 2)
- ARFGEF2 (ARF guanine nucleotide exchange factor 2)
- ARFRP1 (ARF related protein 1)
- ATP9A (ATPase phospholipid transporting 9A)
- BBS1 (Bardet-Biedl syndrome 1)
- BBS2 (Bardet-Biedl syndrome 2)
- BLZF1 (basic leucine zipper nuclear factor 1)
- CCDC22 (CCC complex scaffolding subunit CCDC22)
- CCDC91 (coiled-coil domain containing 91)
- CCDC93 (CCC complex scaffolding subunit CCDC93)
- CEP19 (centrosomal protein 19)
- CLN3 (CLN3 lysosomal/endosomal transmembrane protein, battenin)
- COMMD1 (copper metabolism domain containing 1)
- CORO7 (coronin 7)
- DOP1A (DOP1 leucine zipper like protein A)
- DOP1B (DOP1 leucine zipper like protein B)
- EHD3 (EH domain containing 3)
- EPS15 (epidermal growth factor receptor pathway substrate 15)
- EXOC1 (exocyst complex component 1)
- EXOC2 (exocyst complex component 2)
- EXOC4 (exocyst complex component 4)
- EXOC6 (exocyst complex component 6)
- EXOC6B (exocyst complex component 6B)
- EXOC8 (exocyst complex component 8)
- GAK (cyclin G associated kinase)
- GGA1 (golgi associated, gamma adaptin ear containing, ARF binding protein 1)
- GGA2 (golgi associated, gamma adaptin ear containing, ARF binding protein 2)
- GGA3 (golgi associated, gamma adaptin ear containing, ARF binding protein 3)
- GOLGA4 (golgin A4)
- GOLGA7 (golgin A7)
- GOLPH3 (golgi phosphoprotein 3)
- GOLPH3L (golgi phosphoprotein 3 like)
- GOPC (golgi associated PDZ and coiled-coil motif containing)
- IGF2R (insulin like growth factor 2 receptor)
- KIF13A (kinesin family member 13A)
- KIF16B (kinesin family member 16B)
- KLHL20 (kelch like family member 20)
- KRT18 (keratin 18)
- LAMP1 (lysosome associated membrane protein 1)
- LAPTM5 (lysosomal protein transmembrane 5)
- LLGL1 (LLGL scribble cell polarity complex component 1)
- LLGL2 (LLGL scribble cell polarity complex component 2)
- M6PR (mannose-6-phosphate receptor, cation dependent)
- MACF1 (microtubule actin crosslinking factor 1)
- MON2 (MON2 regulator of endosome-to-Golgi trafficking)
- NSF (N-ethylmaleimide sensitive factor, vesicle fusing ATPase)
- OPTN (optineurin)
- OSBPL5 (oxysterol binding protein like 5)
- PHAF1 (phagophore assembly factor 1)
- PREPL (prolyl endopeptidase like)
- RAB10 (RAB10, member RAS oncogene family)
- RAB11A (RAB11A, member RAS oncogene family)
- RAB11FIP3 (RAB11 family interacting protein 3)
- RAB13 (RAB13, member RAS oncogene family)
- RAB14 (RAB14, member RAS oncogene family)
- RAB26 (RAB26, member RAS oncogene family)
- RAB31 (RAB31, member RAS oncogene family)
- RAB34 (RAB34, member RAS oncogene family)
- RAB3IP (RAB3A interacting protein)
- RABEP1 (rabaptin, RAB GTPase binding effector protein 1)
- RBSN (rabenosyn, RAB effector)
- SEC16A (SEC16 homolog A, endoplasmic reticulum export factor)
- SORT1 (sortilin 1)
- SPTBN1 (spectrin beta, non-erythrocytic 1)
- STEAP2 (STEAP2 metalloreductase)
- STXBP5 (syntaxin binding protein 5)
- STXBP5L (syntaxin binding protein 5L)
- SYS1 (SYS1 golgi trafficking protein)
- TM9SF4 (transmembrane 9 superfamily member 4)
- VAMP2 (vesicle associated membrane protein 2)
- VAMP5 (vesicle associated membrane protein 5)
- VAMP7 (vesicle associated membrane protein 7)
- VPS13A (vacuolar protein sorting 13 homolog A)
- VPS13C (vacuolar protein sorting 13 homolog C)
- VPS35L (VPS35 endosomal protein sorting factor like)
- VTI1A (vesicle transport through interaction with t-SNAREs 1A)
- VTI1B (vesicle transport through interaction with t-SNAREs 1B)
